Organism: Candida albicans SC5314
Source: Gene Ontology annotations
Aspect: biological process
Evidence codes: IEA electronic annotation; IMP mutant phenotype

Genes annotated directly (4):
- HOM2 (aspartate-semialdehyde dehydrogenase): acts upstream of or within, IEA
- MET6 (5-methyltetrahydropteroyltriglutamate-homocysteine S-methyltransferase): acts upstream of or within, IMP PMID:17935688
- GCN2 (serine/threonine-protein kinase): acts upstream of or within, IMP PMID:16215176
- HOM3 (aspartate kinase): acts upstream of or within, IEA

Further genes annotated to more specific terms (72):
HOM6, SER2, LYS5, GLT1, MET2, ARG2, SHM1, TYR1, CPA1, CAALFM_C210460CA, THR4, LYS2, ARG1, ABZ1, MET1, PRS1, ARG4, CYS4, ILV3, CAALFM_C200390CA, HIS1, SHM2, TRP5, ARG8, MET15,
GDH3, CTR9, ILV1, LYS4, PHA2, ASN1, LEU2, GLY1, SER1, AAT22, CAALFM_C704210CA, PRO3, LYS21, HIS4, CAALFM_C602960WA, CAALFM_C405640CA, LYS12, GLN1, DFR1, LEU42, ARO9, CAALFM_C111610CA, TRP2, CAALFM_CR04880WA, TRP4,
SNZ1, LYS9, LEU4, LYS1, ARG5,6, ECM42, TRP3, ARG3, BAT21, MET13, CYS3, AAT21, ARO8, CBF1, TRP1, CAALFM_C703650WA, ILV2, PRO1, LYS22, CPA2, ILV5, HIS3

GO term: amino acid biosynthetic process
The chemical reactions and pathways resulting in the formation of amino acids, organic acids containing one or more amino substituents.
Identifier: GO:0008652
Synonyms: amino acid anabolism; amino acid biosynthesis; amino acid formation; amino acid synthesis; cellular amino acid biosynthetic process
Parent terms: is a amino acid metabolic process; is a biosynthetic process
Child terms with annotated genes: L-histidine biosynthetic process (6); L-ornithine biosynthetic process (3); 4-aminobenzoate biosynthetic process (1); aspartate family amino acid biosynthetic process (29); serine family amino acid biosynthetic process (14); pyruvate family amino acid biosynthetic process (8); glutamate family amino acid biosynthetic process (14); L-homoserine biosynthetic process (2); L-citrulline biosynthetic process (1); erythrose 4-phosphate/phosphoenolpyruvate family amino acid biosynthetic process (10)
